Organism: Homo sapiens
Source: ChEA3 tissue library, osteoblast
Content: genes co-expressed with the factor in samples of this tissue

Co-expressed genes (300):
ATL3, BLID, PSMD10P1, TRPS1, PIAS2, RP11-1264N5.1, CCDC7, CCDC171, GDAP2, ALMS1, HAPSTR1, NBAS, RP11-454F8.2, AC016549.1, PCDHGB9P, RP11-453N18.1, RP11-81B10.2, VNN3P, KIAA0825, SHOC1, HLA-DPB2, MRPL37P1, TULP4, AC000367.1, KCNJ13,
RP11-5N19.3, RP11-157K17.5, UHRF2P1, ERBIN, CTB-20D2.1, RP11-124L9.1, RPL36AP48, GPR137C, SPATA31G1, TATDN1P1, MARK2P8, PRR13P1, B3GAT1, RP11-170N16.2, RALGAPA1P1, OMG, USP3, RP11-613M10.8, TMEM14EP, TAS2R30, RTL1, IL7, GCSAML, SMG1P3, ZNF490,
MKRN5P, ZNF442, RP11-277I20.2, CTD-2008O4.1, NFU1P2, PTPN14, TRAPPC2P2, APLF, HSBP1P1, RPL18P10, AC004945.1, HNRNPRP1, ZNF557, H4C4, ZNF264, GPR22, CHCHD4P5, SLC25A47P1, OR7E13P, RPS3AP42, AP000857.2, ZNF141, ANKRD36B, RP4-777G9.1, ELOBP4,
OR3D1P, RPS26P5, AC083875.2, H2AC21, RIMBP3C, RAB37, HLA-Z, PCDHGB8P, RP11-21M7.2, AC005086.3, ZBTB20, RP11-410C4.2, SNRPGP18, APOBEC4, MAPK9, PRDM5, ZNF460, RP11-272L13.4, LIN7C, H1-5, RP11-393I2.2, ZNF407, RP11-484L7.2, MTRNR2L10, BRWD1,
ANKRD36C, SMG1P1, PLCG2, MTRNR2L13, POU5F2, RPL36AP41, AL358113.1, RO60, H2AC4, EIF4E2P1, AC093084.1, ZNF805, PTEN, RP11-176H8.1, RNF169, TBL1XR1, DIP2C-AS1, AP000769.1, OR7E2P, SLFN5, RSU1P3, SNX2P2, ERCC6L2, CTB-159G17.4, MGA,
ANGPTL3, RP11-673D15.7, CTC-527H23.1, RP11-2J18.1, STON2, TAS2R9, RP1-168P16.3, CSNK1A1, RP11-144O23.22, H4C6, PHF3, H2BC3, RP11-768G7.1, PHB1P2, SRMP2, FAM204CP, RP1-27C22.1, ZBED6, ADGB, FMO3, NDUFA9P1, RLIM, TMX2P1, TBCAP2, TNRC6B,
MTRNR2L1, AP004290.1, H4C5, TMEM33, POU5F1P5, H1-4, RP1-102G20.4, RP11-3K24.3, RPS16P5, ZNF652, RP11-430H12.2, H2BC13, BMS1P7, AC069063.2, RP11-532F6.2, RP3-509L4.3, DUTP7, ZNF782, RP11-795J1.2, RP11-329J18.4, HIPK3, RP11-8L18.3, COX6CP14, RC3H1, CTD-2375G15.1,
RIMKLBP2, RP11-82O19.2, RP11-631M6.3, RP11-201O14.1, H4C2, H2BC10, HSPD1P11, KLHL11, DPYSL2, TIGD1, FAM133CP, STXBP5, ZNF121, CEP350, N4BP2, ERVFRD-1, ILF2P1, AC019070.1, RICTOR, RP11-16E23.4, AC002543.2, DYNC2H1, RP11-420B22.2, RP11-666A8.11, BICC1,
RP11-320P11.1, RP11-397P13.6, INSR, AC092881.1, ANAPC10P1, CLDN20, KDM5A, H2AC20, LRIG2, RBM15, SLC16A7, LHFPL5, AC003989.3, TNPO1P1, GPC6, MTRNR2L12, H4C3, AC006355.3, GGNBP1, BIRC6, REST, KRT18P12, TCP11L2, ZNF484, KANSL1L,
TDRD3, ICA1L, SLCO4C1, ASAH2B, ANKRD36, GNG10P1, DYNAP, LARP4P, TRIM17, RP11-272L13.2, RPL3P6, EVI2A, H2AC17, RP11-19G24.2, ATP8A2P2, RP1-34B20.21, VPS13C, DENND4C, DSE, SLC1A6, GAN, ANKRD30BL, BMS1P22, H2AC12, AC007327.6,
RPL21P23, RPS20P20, BTBD18, RP5-916O11.3, B3GALNT1P1, H4C16, SUMO2P14, RP11-475D10.5, RP13-461N9.2, OR12D3, PDSS1P1, RP11-211A18.1, PPEF2, H2AC15, MTND2P2, MYO9A, MTCYBP32, RP11-180I4.1, POMK, AC004076.9, INTS6, RP11-9J18.1, LRBA, LRRC37A15P, MTRNR2L8,
ZNF292, TAS2R64P, AP004289.2, DNAH7, RAP2A, ZNF451, KATNBL1P2, RP11-162A12.3, ATP5PDP4, HNRNPA1P68, RP11-182I10.2, CFL1P3, EPC1, H2AC14, AC159540.14, KRT8P44, RPL17P17, NIP7P3, TOR1AIP2, RP4-728D4.3, RP11-801G16.2, RP11-108A14.2, PAFAH1B2, MTND4P32, ANKAR

Transcription factor: FOXP1 (forkhead box P1)
